Dopaminergic A13 group
Mus musculus, Enrichr library Allen Brain Atlas

Set type: genes expressed above or below the brain average in a brain structure
Resource: http://www.brain-map.org/

Up-regulated or higher (301):
Aldoc, Ankrd2, ZNF25, Rps26, Spen, L1cam, Col2a1, Adcy7, Anapc4, Reg4, Bank1, Tex22, Atoh1, Rps27a, Podxl2, Cd200, Cish, Slitrk6, Aimp1, Adam30, Ap1g2, Tra2b, Sars1, Pdgfra, Il27ra,
Galr1, UTP14C, Rps12, Wdr6, Ifit1, Stard3nl, Isl1, Parm1, Polr1d, Tsn, Ssr4, Hspe1, Pak1ip1, Rrp7a, LOC102288414, Rufy2, St7, Nipal3, Gpx3, Prmt2, Wsb1, Pfdn5, Marco, Timp2, Zpbp,
Tubgcp3, Fgfr3, Xirp2, Xpc, Unc93a, Nova1, Prkar1b, Slc1a4, Acadsb, C15ORF26, Adra2a, Glg1, Wnt16, Phf13, Dynlrb1, Itga10, Scg2, Rps8, Tacr3, C16ORF52, Arl10, Hap1, Ankrd9, Exoc3l2, Slc32a1,
Cd99l2, Gpr101, Grem1, Gpld1, Fhl1, Pcdh17, Hdac11, Lin28b, Ucn3, Bmper, Rit2, Psme1, Rtl3, Rcn2, Ctxn2, Ceacam20, Trhr, Hcrt, Peg3, Ece2, S100a13, Tlr9, Pcsk1, Pigl, C5ORF42,
Ate1, Capza1, Zcchc12, Dnajc10, Tmx4, Ccl24, Gnb3, ZNF362, Prpsap2, Zdbf2, Cd300ld, Pik3ip1, Klhl21, Hoxa10, Rev3l, Tro, Pnoc, Cyp1a1, Msh4, Rpl13a, Ddx55, Abat, Arvcf, Tent5a, Fam149a,
Rd3, Ap4m1, Fezf1, Coro2a, Rcn1, Dync2h1, Cdc7, Usp29, Ngb, Mospd2, Lrrc15, Ormdl1, Baiap3, Wfdc5, Cct4, Nags, Rbm34, Galns, Bbs1, Tpo, Rimklb, ZNF519, Prelid1, Drc10, Kcnip4,
Nrsn2, Plin4, Gad2, Pgam1, Pmch, Sypl2, Rpl14, Rpl31, Rwdd2a, Zbtb5, Gtf2i, Gap43, Fmnl3, Cd180, Rpl3l, Atxn7l3b, Pcyox1, Rtl5, Erp29, Sgo2a, Sdha, Mesd, Mapt, Tbc1d10c, Pcdh8,
Selp, Bex4, CYP2J2, C17ORF74, Asb4, Hip1r, Atp5if1, Otp, Gtf2h2, Rab39b, Rps11, Cib2, Spint2, C2ORF47, Trip6, C20ORF194, Gal, Usp11, Nkain2, Xrra1, Fxyd6, Cpxm1, Ankrd22, Gnai2, Six3,
C20ORF27, Prkch, Trim66, Gad1, Ndn, AKR1C4, Cybb, RSPH3, Aldh1a3, Ly96, Mcfd2, Ddx39a, Zmym5, Blcap, Mttp, Prap1, Ptch1, Sod1, Adgrg1, Dars2, Rpl8, Thsd1, Tmem106c, Il13ra2, ZNF23,
Ecel1, Plekhb2, Lin9, Dync2li1, Clpp, Fads2, Tmx1, Avp, Grb10, Ddhd1, Fbxo10, Mmp20, Nnat, Sema4g, Pax6, Pgrmc2, Sfxn1, Dock6, FAM127C, KIAA1024L, Gabrq, Brd1, Crybg2, N4bp1, Mbd6,
Cct5, Nenf, Magel2, Oxt, Ebpl, Clcn5, Fbxo17, Zhx2, Tln2, Pgrmc1, Xpr1, Pcsk1n, Usp27x, Erg, Alk, Ramp2, Donson, Psmg1, Gpr50, Pacc1, Dpysl2, Stk31, Gramd1a, Amotl1, Srp72,
Rfc5, Canx, Epm2aip1, Itih3, Apoa5, Wdr35, Tkt, Klhdc10, Pspn, Vps28, Ndrg2, Rab27b, Aida, Lsm2, Arhgap27, Rpl13, LOC728392, Pnma8b, Adam21, Tfcp2, Ik, Pdxk, Spcs2, Dapl1, Grin3a,
Top3a

Down-regulated or lower (300):
Vps13c Hmgcl Htra1 Lzic Upk1b Pabir2 Ggt6 Neto2 Dmrt2 Rbmx Banf2 Tfap2a Mageb18 Irak4 Hes2 Ubxn8 Lyg1 Psd4 Ggt1 Lrrc1 Psmg2 Atp8b3 Katnip C10ORF128 Trib2
Hepacam2 Kcnn1 Lyl1 Gprasp3 Pdlim4 Il23r Ube3b Kyat3 C19ORF67 Wrn Zfp770 Tnfsf18 Smad6 Ofd1 Ang Oaz3 Smad3 Ccr3 Capg Kif9 Ttbk1 Gk5 Harbi1 Vwa3b Ppargc1b
Ankrd29 Pold3 Gna13 Bzw2 Ndufaf4 FAM90A1 Nudt6 Il31ra Sntn Aadacl4 Tc2n Ms4a5 Faf1 Or51d1 Slc25a46 Clec5a Otop1 Septin12 Nmu Ipp Tatdn3 Ints5 Or4e2 Il9r Ttll10
Hk3 Gorab Zmym1 B3gnt3 ZNF567 Tcaf2 C8b Tgm4 Polr1f Ttc9b Mrc2 Fam178b Vnn1 Cox11 Rhod Angpt4 P4ha3 Ahdc1 Lrrc10b Slc45a2 Nmrk2 Kif6 Syt8 Spic Lsr
Barx1 Ddr2 C17ORF97 Wdr27 Or1j1 Zc3h4 Supt7l Cpa2 Ier5 Gldn Rasef ZNF438 Nrap Apol8 Cfl2 Mrpl24 Shroom1 Inhbc Gpkow Ocstamp Fmo5 Pomt1 Mc1r KIAA0196 Mapk14
Atf7ip2 Cwf19l1 Hspb1 Pop7 Dpy19l4 Snx17 Ankrd12 Ccdc157 C3ORF20 Sertad3 Ddx19a Tmprss12 Pibf1 Chit1 Lipc Arl5b Fbxo30 Tmem60 KIAA1522 Pno1 Sh3tc2 Pkib Lrrtm3 Izumo3 Slc17a3
A4gnt Chlsn C9ORF9 Muc5b Cps1 Tnni2 Dusp12 Gins3 Ptpmt1 Rwdd4a Hyal2 Mkks Agbl1 Mysm1 Zfp608 Ctbs Dnai1 Ttll6 Polr2h Osm Lrrc39 Pigo Med26 Ascc1 Igfbp6
Serpind1 Mesp1 Zdhhc3 Panx3 C3 Fbxo24 Paqr9 Jpt2 Pop5 Pop1 Fut2 Clec16a Egln3 Mrpl46 Fhip1a Rpl12 F7 Duoxa2 Nup214 Anxa10 Slc37a4 Mex3a Actr6 Mylpf Ptchd3
Cfap251 Thap1 Ybx2 Or6b1 Ldlrad3 Trim6 Tmem106a Btbd2 Pcgf3 Parp10 Ubac1 Myadml2 F2rl3 Lrp4 Tbx22 Rspo4 Nfkbid Hspb2 Mettl4 Mtfr1 Pdzk1ip1 Bdkrb1 Rdm1 Sf3b3 Rgs14
Slc41a2 Spry3 Mustn1 Btbd16 C20ORF173 Gmppb Blm C9ORF173 Ikzf4 Etfb Taf5l Gk Gpatch2 Epha2 Mllt10 Lactb C11ORF88 Tmem95 Dna2 Rpia Cox18 Rbpj Cdk5 Tfdp2 Sntb2
Igfals Fam171a2 Mlx Ly6g5c Tdg Ltbp1 Tbp Rbm4b Atp6v1g3 S100a3 Satl1 Kctd6 Ttc22 Cdkn3 C8ORF59 Tbxa2r Arhgef19 Matcap1 C2ORF40 Itgb4 Tomm40 Rpf1 Padi1 Zfp422 Acsm4
Cd40lg Plec Garin5b Rtl4 B3gnt4 Trim33 CYP4A11 Dppa2 C2ORF76 Necap2 Snai3 Poll Cenpo Tmem239 Ccdc121 Tut4 Fsip1 Sucnr1 Smpdl3b Mybphl Psenen Thop1 Nudt22 C10ORF107 Clec12b
